Organism: Homo sapiens
Source: Harmonizome dataset HMDB Metabolites of Enzymes
Set type: metabolite
Association: protein-metabolite associations by manual literature curation
Measurement: association by literature curation

Genes (48):
B3GALT5, B3GAT1, B3GNT5, CD1A, CD1B, CD1C, CD1D, CD1E, CPTP, ENPP7, GBA2, GBGT1, GLTP, GLTPD2, GM2A, GPAA1, LBP, NPC2, PIGA, PIGB, PIGC, PIGF, PIGG, PIGH, PIGK,
PIGL, PIGM, PIGN, PIGO, PIGP, PIGQ, PIGS, PIGT, PIGU, PIGV, PIGW, PIGX, PIGY, PIGZ, PLCD3, PLEKHA8, PLEKHA8P1, PSAP, SAMD8, SMPD1, SMPD2, SMPD3, SMPD4

Gene list: SM(d18:1/12:0)
Link: http://www.hmdb.ca/metabolites/HMDB12096
